microRNA set: COL27A1
Species: Homo sapiens
Database: miEAA, NPInter mature

microRNAs (9):
hsa-miR-10a-3p, hsa-miR-10b-3p, hsa-miR-1197, hsa-miR-155-3p, hsa-miR-487b-3p, hsa-miR-489-3p, hsa-miR-506-3p, hsa-miR-532-3p, hsa-miR-665
